Compound: PF-03715455
Species: Homo sapiens
Database: DGIdb

Targets (8):
- CYP1A2 (cytochrome P450 family 1 subfamily A member 2): DTC
- CYP2C19 (cytochrome P450 family 2 subfamily C member 19): DTC
- CYP2C9 (cytochrome P450 family 2 subfamily C member 9): DTC
- CYP2D6 (cytochrome P450 family 2 subfamily D member 6 (gene/pseudogene)): DTC
- CYP3A4 (cytochrome P450 family 3 subfamily A member 4): DTC
- MAPK13 (mitogen-activated protein kinase 13): inhibitor; GuideToPharmacology
- MAPK14 (mitogen-activated protein kinase 14): inhibitor; ChEMBL, GuideToPharmacology
- MINK1 (misshapen like kinase 1): inhibitor; GuideToPharmacology
